Organism: Mus musculus
Source: TFLink, small-scale evidence

Targets (1):
- Tfap2a (transcription factor AP-2, alpha): inferred by curator [TRRUST]; PMID 11373277, 29087512, 10704285

Transcription factor: Klf12 (Kruppel-like transcription factor 12)
